methylene blue BOSS
Homo sapiens, Enrichr library DSigDB

Set type: genes related to a drug: targets, kinase assay hits, perturbation signatures and literature links
Resource: http://tanlab.ucdenver.edu/DSigDB/DSigDBv1.0/

Genes (95):
- CFTR (CF transmembrane conductance regulator)
- MCL1 (MCL1 apoptosis regulator, BCL2 family member)
- JAK2 (Janus kinase 2)
- SIX1 (SIX homeobox 1)
- GSTO1 (glutathione S-transferase omega 1)
- MAOB (monoamine oxidase B)
- SLC7A1 (solute carrier family 7 member 1)
- AR (androgen receptor)
- THRB (thyroid hormone receptor beta)
- CSF2RA (colony stimulating factor 2 receptor subunit alpha)
- CYREN (cell cycle regulator of NHEJ)
- NPSR1 (neuropeptide S receptor 1)
- NR5A1 (nuclear receptor subfamily 5 group A member 1)
- PTGER2 (prostaglandin E receptor 2)
- CASP9 (caspase 9)
- REXO1L1P (REXO1 like 1, pseudogene)
- F9 (coagulation factor IX)
- APLNR (apelin receptor)
- ATM (ATM serine/threonine kinase)
- CYLD (CYLD lysine 63 deubiquitinase)
- TNFSF10 (TNF superfamily member 10)
- VIM (vimentin)
- CMPK1 (cytidine/uridine monophosphate kinase 1)
- GFER (growth factor, augmenter of liver regeneration)
- SRPX (sushi repeat containing protein X-linked)
- NCF1 (neutrophil cytosolic factor 1)
- SLC25A20 (solute carrier family 25 member 20)
- UBL4A (ubiquitin like 4A)
- ALB (albumin)
- DECR1 (2,4-dienoyl-CoA reductase 1)
- IDH1 (isocitrate dehydrogenase (NADP(+)) 1)
- PPARG (peroxisome proliferator activated receptor gamma)
- CFB (complement factor B)
- MDM2 (MDM2 proto-oncogene)
- GRK2 (G protein-coupled receptor kinase 2)
- POLB (DNA polymerase beta)
- MBD2 (methyl-CpG binding domain protein 2)
- DRD3 (dopamine receptor D3)
- HKDC1 (hexokinase domain containing 1)
- DNER (delta/notch like EGF repeat containing)
- TNF (tumor necrosis factor)
- HBB (hemoglobin subunit beta)
- SARS2 (seryl-tRNA synthetase 2, mitochondrial)
- SMAD3 (SMAD family member 3)
- NR4A3 (nuclear receptor subfamily 4 group A member 3)
- ATP8A2 (ATPase phospholipid transporting 8A2)
- MDM4 (MDM4 regulator of p53)
- MLLT3 (MLLT3 super elongation complex subunit)
- SLN (sarcolipin)
- TBX1 (T-box transcription factor 1)
- FEN1 (flap structure-specific endonuclease 1)
- NR1H4 (nuclear receptor subfamily 1 group H member 4)
- INS (insulin)
- HCRTR1 (hypocretin receptor 1)
- ATAD5 (ATPase family AAA domain containing 5)
- NFE2L2 (NFE2 like bZIP transcription factor 2)
- NCOA1 (nuclear receptor coactivator 1)
- BLM (BLM RecQ like helicase)
- KIT (KIT proto-oncogene, receptor tyrosine kinase)
- NR5A2 (nuclear receptor subfamily 5 group A member 2)
- NDUFA5 (NADH:ubiquinone oxidoreductase subunit A5)
- HBG2 (hemoglobin subunit gamma 2)
- CYP19A1 (cytochrome P450 family 19 subfamily A member 1)
- DDR2 (discoidin domain receptor tyrosine kinase 2)
- AHR (aryl hydrocarbon receptor)
- BCL2 (BCL2 apoptosis regulator)
- MAPT (microtubule associated protein tau)
- RAD52 (RAD52 DNA repair protein)
- APP (amyloid beta precursor protein)
- STAT1 (signal transducer and activator of transcription 1)
- PSIP1 (PC4 and SRSF1 interacting protein 1)
- SNRPB (small nuclear ribonucleoprotein polypeptides B and B1)
- PCNA (proliferating cell nuclear antigen)
- HSPA4 (heat shock protein family A (Hsp70) member 4)
- NCOA3 (nuclear receptor coactivator 3)
- BAZ2B (bromodomain adjacent to zinc finger domain 2B)
- TNFRSF10B (TNF receptor superfamily member 10b)
- CASP3 (caspase 3)
- APAF1 (apoptotic peptidase activating factor 1)
- ISYNA1 (inositol-3-phosphate synthase 1)
- NOC2L (NOC2 like nucleolar associated transcriptional repressor)
- CASP6 (caspase 6)
- LARGE1 (LARGE xylosyl- and glucuronyltransferase 1)
- TDP1 (tyrosyl-DNA phosphodiesterase 1)
- UHRF1 (ubiquitin like with PHD and ring finger domains 1)
- MITF (melanocyte inducing transcription factor)
- TP53 (tumor protein p53)
- SENP8 (SUMO peptidase family member, NEDD8 specific)
- NCOA2 (nuclear receptor coactivator 2)
- NSD2 (nuclear receptor binding SET domain protein 2)
- TSHR (thyroid stimulating hormone receptor)
- LDHA (lactate dehydrogenase A)
- MPO (myeloperoxidase)
- ACHE (acetylcholinesterase (Yt blood group))
- RGS4 (regulator of G protein signaling 4)
